Organism: Rattus norvegicus
Source: Gene Ontology annotations
Aspect: biological process
Further genes annotated only to more specific terms: 446
Evidence codes: IBA biological aspect of ancestor; IDA direct assay; IEA electronic annotation; IEP expression pattern; IMP mutant phenotype; ISO sequence orthology; ISS sequence or structural similarity; NAS non-traceable author statement; TAS traceable author statement

Genes annotated directly (220):
- Aatf: involved in, IDA PMID:10580117
- Abo: involved in, IMP PMID:12499407
- Adam17: involved in, IDA PMID:11973430
- Adora1: involved in, IDA PMID:12578815
- Aif1: involved in, IDA PMID:16157606; IMP PMID:16157606
- Akr1a1: involved in, IDA PMID:9538214
- Akt1: involved in, TAS PMID:12084817; IBA; ISO
- Akt2: involved in, IMP PMID:19084003; IBA
- Aldh2: involved in, IMP PMID:21123025
- Alox12: involved in, IMP PMID:8643560
- Angpt1: involved in, IMP PMID:17989359; IEA; ISO
- Anp32b: involved in, IMP PMID:16499868; ISO
- Api5: involved in, IBA; IEA
- Apip: acts upstream of or within, ISO | involved in, IEA; ISO
- Arnt2: involved in, IMP PMID:11029639
- Arrb1 (arrestin, beta 1): involved in, IMP PMID:24378649
- Atf5 (activating transcription factor 5): acts upstream of or within, ISO | involved in, IMP PMID:21212266; ISO
- Atg5: acts upstream of or within, ISO | involved in, IMP PMID:20075199; IEA
- Atg7: acts upstream of or within, ISO | involved in, IMP PMID:25241190; ISO
- Atox1: involved in, IDA PMID:10617654
- Axl: acts upstream of or within, ISO | involved in, IMP PMID:15380678; IEA; ISO
- Bag1: acts upstream of or within, ISO | involved in, IMP PMID:17546604; IEA
- Bag3: involved in, IMP PMID:21561597
- Bcl2: acts upstream of or within, ISO | involved in, IDA PMID:11879647; IMP PMID:15004018; IMP PMID:21212266; IEA; 2 more
- Bcl2a1: involved in, IEA; IBA
- Bcl2l1: acts upstream of or within, ISO | involved in, IDA PMID:12097494; IDA PMID:12515824; IMP PMID:22382519; IMP PMID:23828564; 3 more
- Bcl2l2: involved in, IBA; ISO
- Bcl3: acts upstream of or within, ISO | involved in, ISO
- Becn1 (beclin 1): involved in, IMP PMID:20075199
- Birc2: involved in, TAS PMID:12023884; IBA; IEA; ISO
- Birc3: involved in, NAS PMID:11860601
- Birc5: acts upstream of or within, ISO | involved in, IMP PMID:12833149; ISS; IBA; IEA; 1 more
- Birc6: acts upstream of or within, ISO | involved in, IBA; IEA; ISO
- Btg2: acts upstream of or within, IDA PMID:12360398
- Ca3: involved in, IDA PMID:10064618
- Cabin1: involved in, IMP PMID:12114545
- Camp: involved in, IDA PMID:26527065
- Cat: involved in, IMP PMID:10569634; IEA; ISO
- Cbl: involved in, IMP PMID:19546888; IEA; ISO
- Cblb: involved in, IMP PMID:19546888
- Cbs: involved in, IDA PMID:20149843
- Ccng1: involved in, IMP PMID:9244236
- Cd59b: involved in, IMP PMID:10807586
- Cdkn1a: involved in, IMP PMID:17617061
- Cerkl: involved in, IBA; ISO
- Cflar: acts upstream of or within, ISO | involved in, IMP PMID:12135878
- Cldn7: involved in, IDA PMID:19276185
- Clu: involved in, IMP PMID:15591223
- Creb1: involved in, IMP PMID:30566056; IEA; ISO
- Cryaa: acts upstream of or within, ISO | involved in, IBA; ISO
- Cryab: acts upstream of or within, ISO | involved in, IDA PMID:15358243; IBA; IEA; ISO
- Ctns: involved in, IMP PMID:35695380
- Cxcr2: acts upstream of or within, ISO | involved in, IMP PMID:17634442
- Ddr2: involved in, IMP PMID:23409069
- Ddrgk1: involved in, IMP (part of response to endoplasmic reticulum stress; occurs in type B pancreatic cell) PMID:21494687
- Defb2: involved in, IDA PMID:17177330
- Drd3: involved in, IDA PMID:25989500
- Dusp1: involved in, IMP PMID:15059639
- Ednra: involved in, IMP PMID:19270827
- Ednrb: involved in, IMP PMID:18683040
- Eef2k: involved in, IMP PMID:16227605
- Egfr: involved in, IMP PMID:16466740; ISO
- Eif5a: involved in, IMP PMID:9396730
- Epcam: involved in, IDA PMID:19276185
- Erbb2: involved in, IMP PMID:12673197; IBA
- Erbb4: acts upstream of or within, ISO | involved in, ISS; IBA; IEA; ISO
- Erfe: involved in, IMP PMID:30566056; IEA; ISO
- Fas: acts upstream of or within, ISO | involved in, IBA
- Fn1: involved in, IMP PMID:15677310
- Fnta: involved in, IMP PMID:11313965
- Foxe3: involved in, IEA; ISO; ISS PMID:22527307
- Gas1: acts upstream of or within, ISO | involved in, ISO
- Gas6: acts upstream of or within, ISO | involved in, IBA; IEA; ISO
- Gata1: acts upstream of or within, ISO | involved in, IEA; ISO
- Gfer: involved in, IMP PMID:18272248
- Ghrl: involved in, IDA PMID:17543279; ISS; IEA; ISO
- Gimap5: involved in, IMP PMID:17599904
- Glp1r: involved in, IDA PMID:12409292
- Gnaq: involved in, IMP PMID:16466740
- Gnrh1: involved in, IDA PMID:12457038
- Gpi (glucose-6-phosphate isomerase): involved in, IMP PMID:12615053
- Grk2 (G protein-coupled receptor kinase 2): involved in, IMP PMID:26849467
- Grm4: involved in, TAS PMID:16178733
- Hgf: involved in, IDA PMID:16885537; IBA; IEA
- Hhip: involved in, IMP PMID:19515211
- Hif1a: acts upstream of or within, ISO | involved in, IMP PMID:20498255
- Higd1a: acts upstream of or within, ISO | involved in, IBA
- Hk1: involved in, IMP PMID:14561215; IMP PMID:15574336
- Hmgcr: involved in, IMP PMID:15385411
- Hnf1a: involved in, IMP PMID:20841353; IMP PMID:21874357
- Hnrnpk: acts upstream of or within, ISO | involved in, IMP PMID:21190960
- Hspa1a: acts upstream of or within, ISO | involved in, IMP PMID:16394269; IDA PMID:16397188; ISO
- Hspa1b: acts upstream of or within, ISO | involved in, IMP PMID:16394269; IDA PMID:16397188; ISO
- Hspa4: involved in, IEP PMID:21857080
- Hspb1 (heat shock protein family B (small) member 1): involved in, TAS PMID:12897149; IBA
- Hspd1: involved in, IMP PMID:12070120; ISO
- Id1: acts upstream of or within, ISO | involved in, IMP PMID:19137015
- Igf1: acts upstream of or within, ISO | involved in, IDA PMID:17103039; ISS; IBA; ISO
- Ihh: involved in, IMP PMID:16488438
- Il10: involved in, IMP PMID:19395591
- Il1rn: involved in, IMP PMID:16038625
- Il7: involved in, ISS
- Ilk: involved in, IMP PMID:16941698
- Insl3: involved in, IDA PMID:15123806
- Itgb1: involved in, IDA PMID:28367125
- Itpr1: involved in, IMP PMID:20434434
- Jak2 (Janus kinase 2): acts upstream of or within, ISO | involved in, IMP PMID:22382519
- Kcnh8: involved in, IMP PMID:12740370
- Kcnj1: involved in, IMP PMID:22811560
- Lep (leptin): involved in, IDA PMID:19730157
- Lgals3: involved in, IDA PMID:16600178
- Lrp1: involved in, IMP PMID:17065459
- Lrp2: acts upstream of, ISO
- Mapk8 (mitogen-activated protein kinase 8): acts upstream of or within, ISO | involved in, IDA PMID:15309413; ISO
- Mapk8ip1: involved in, IDA PMID:10098834
- Mcl1: involved in, IDA PMID:9356461; IBA; IEA; ISO
- Mdm2 (MDM2 proto-oncogene): involved in, IMP PMID:17881359; IEA
- Mir21: involved in, IMP PMID:30680008; ISO
- Mir361: acts upstream of, ISO
- Mir494: involved in, IDA PMID:28601045
- Mnat1 (MNAT1 component of CDK activating kinase): involved in, IMP PMID:10026172
- Mpz: involved in, IMP PMID:20552241
- Muc4 (mucin 4, cell surface associated): involved in, IDA PMID:19293191
- Ncoa3: involved in, IMP PMID:21454665
- Ndufaf4: involved in, IMP PMID:14871833
- Nfkb1: involved in, IMP PMID:16354757
- Ngb: involved in, IMP PMID:18083144
- Ngfr: involved in, IMP PMID:23920372
- Nnt: involved in, IMP PMID:22198343
- Nol3: involved in, IMP PMID:16639714; IDA PMID:19001025; IMP PMID:23382383; IEA; 1 more
- Nono: involved in, IMP PMID:32424772
- Nos1: involved in, IMP PMID:20596694
- Npm1: acts upstream of or within, ISO | involved in, ISS; IEA; ISO
- Npy5r: involved in, IMP PMID:12791184
- Nqo1: involved in, IDA PMID:22227174
- Nr3c1: involved in, IMP PMID:16175607
- Ntrk2: involved in, IMP PMID:29851427; IEA
- Nucleolin: involved in, IMP PMID:20050922
- Nupr1: involved in, ISS; IEA
- Ogg1: involved in, IMP PMID:20969951
- Pa2g4: involved in, IDA PMID:16832058
- Pafah2: involved in, IMP PMID:15456758
- Pam16: involved in, IDA PMID:24069394
- Pax4: involved in, IMP PMID:17260022
- Pdcd4: involved in, IDA PMID:12220511
- Pde3a: involved in, IMP PMID:15867171
- Pdgfrb: involved in, IMP PMID:15978205
- Pdxk: involved in, IMP PMID:17115225
- Pdxkl1: involved in, IMP PMID:17115225
- Pgr: involved in, IMP PMID:22778216
- Phb1 (prohibitin 1): involved in, IMP PMID:17038561
- Phb2: involved in, IMP PMID:24566151; ISO
- Pias1 (protein inhibitor of activated STAT, 1): involved in, IMP PMID:20818504
- Pik3r1: acts upstream of or within, ISO | involved in, ISS; IEA; ISO
- Pim1: involved in, IEA; IBA
- Pim2: acts upstream of or within, ISO | involved in, IBA; IEA; ISO
- Pim3: involved in, IEA; ISS; IBA; ISO
- Pink1 (PTEN induced kinase 1): involved in, IMP PMID:17579517; IEA
- Plaur: involved in, IMP PMID:11798065; ISO
- Plk2: acts upstream of or within, ISO | involved in, ISS; ISO
- Pomc: involved in, IDA PMID:20585806
- Por: involved in, IMP PMID:19264869
- Pou4f1: acts upstream of, ISO | involved in, TAS PMID:15492043; ISO
- Ppard: involved in, IDA PMID:16337160
- Ppid: involved in, IMP PMID:12077116
- Ppp5c: involved in, IMP PMID:19038359
- Ppt1: involved in, ISO; ISS PMID:8895569
- Prkce: involved in, IMP PMID:20383739
- Prkcz: involved in, IDA PMID:17346242
- Prnp (prion protein): acts upstream of or within, ISO | involved in, IMP PMID:16766127
- Prokr1: involved in, IDA PMID:17442730
- Psen1: acts upstream of or within, ISO | involved in, IDA PMID:11895366; IEA; ISO
- Pten: involved in, IMP PMID:30783439; ISO
- Ptk2: involved in, IMP PMID:16825486; ISO
- Ptma: involved in, IBA; ISO
- Rbfox2 (RNA binding fox-1 homolog 2): involved in, IMP PMID:35641779
- Reg3b: involved in, IEP PMID:10630385
- Rela: involved in, IMP PMID:28358376; ISO
- Rgn: involved in, IDA PMID:15806309; IDA PMID:16167335
- Rhbdd1: involved in, ISS; IBA; IEA; ISO; 2 more
- Rln1: involved in, IMP PMID:15498891
- Rnf157: involved in, IMP (occurs in cerebellar granule cell; occurs in hippocampal neuron) PMID:25342469
- Rxfp2: involved in, IDA PMID:15123806
- Senp17: involved in, TAS PMID:9756909
- Sgk1: involved in, IMP PMID:15795328
- Sh3rf2: involved in, IMP PMID:22128169; ISS; IBA; IEA; 1 more
- Shh: acts upstream of or within, ISO | involved in, IMP PMID:16988214; ISO
- Sirt2: involved in, IMP PMID:23522375
- Slc25a27: involved in, IDA PMID:16716360; IMP PMID:16775390
- Slc2a3: involved in, IDA PMID:15320870
- Slc9a1 (solute carrier family 9 member A1): involved in, IMP PMID:17552965
- Smad3: involved in, IDA PMID:14517210
- Sod1 (superoxide dismutase 1): acts upstream of or within, ISO | involved in, IMP PMID:11961082
- Sod2 (superoxide dismutase 2): involved in, IMP PMID:11961082
- Sox9: acts upstream of or within, ISO | involved in, ISS
- Sphk1: acts upstream of or within, ISO | involved in, IMP PMID:17158340; ISS; IBA; ISO
- Stub1: involved in, IMP PMID:30980393
- Tax1bp1: involved in, IMP PMID:10435631; IBA
- Tbx3: involved in, IMP PMID:15694670; ISS; IEA; ISO
- Tert: involved in, IMP PMID:20138964
- Tfap2b: acts upstream of negative effect, ISO
- Tgfa: involved in, IDA PMID:11487584
- Tgfb2: involved in, IDA PMID:11002343
- Thy1: involved in, TAS PMID:9168818
- Timp1: involved in, IMP PMID:12081564
- Tnf: involved in, IDA PMID:9395232
- Tnfrsf1a: involved in, IMP PMID:23028454
- Tp53: acts upstream of or within, ISO | involved in, IMP PMID:28834365; ISO
- Tsc22d1: acts upstream of or within, ISO | involved in, IBA
- Twist1: acts upstream of or within, ISO | involved in, IDA PMID:10485844; IMP PMID:19893041
- Twist2: involved in, IDA PMID:10485844
- Ucn: involved in, IDA PMID:14519439
- Ucp2: involved in, IMP PMID:18703058
- Ufl1: involved in, IMP (part of response to endoplasmic reticulum stress; occurs in type B pancreatic cell) PMID:21494687
- Ufm1: involved in, IMP (part of response to endoplasmic reticulum stress; occurs in type B pancreatic cell) PMID:21494687
- Ung: involved in, IMP PMID:15297456
- Vegfa: acts upstream of or within, ISO | involved in, ISO
- Vip: involved in, IDA PMID:21850490
- Xiap: acts upstream of or within, ISO | involved in, TAS PMID:11860601; IMP PMID:17869439; IBA; IEA; 1 more
- Ybx1 (Y box binding protein 1): involved in, IDA PMID:16158057

Genes annotated directly: involved in, ISS; ISO (37):
Ahi1 Ankle2 Aqp1 Babam2 Bad Bard1 Cd74 Cib1 Cth Dyrk3 Fhl2 Fignl1 Fstl1 Grk5 Hpn Htr2b Igf1r Khdc3 Klhl20 Nme2 Nuak2 Nup62 Osr1 Pdcd10 Pdpn
Plk1 Pou3f3 Ppif Prdm9 Prkaa2 Psmd10 Rasa1 Rps3a Rps6ka1 Tent5b Yme1l1 Zfand6

Genes annotated directly: involved in, ISS; IEA; ISO (17):
- Chd8 (chromodomain helicase DNA binding protein 8)
- Dnaja1 (DnaJ heat shock protein family (Hsp40) member A1)
- Ffar4 (free fatty acid receptor 4)
- Gclc (glutamate-cysteine ligase, catalytic subunit)
- Glo1 (glyoxalase 1)
- Hmga2 (high mobility group AT-hook 2)
- Med1 (mediator complex subunit 1)
- Niban2 (niban apoptosis regulator 2)
- Ntsr1 (neurotensin receptor 1)
- Plk3 (polo-like kinase 3)
- Prap1 (proline-rich acidic protein 1)
- Prkaa1 (protein kinase AMP-activated catalytic subunit alpha 1)
- Ptk2b (protein tyrosine kinase 2 beta)
- Sox8 (SRY-box transcription factor 8)
- Supv3l1 (Suv3 like RNA helicase)
- Xbp1 (X-box binding protein 1)
- Zfp830 (zinc finger protein 830)

Genes annotated directly: acts upstream of or within, ISO (107):
- Stat5b (signal transducer and activator of transcription 5B)
- Msx2 (msh homeobox 2)
- Tjp1 (tight junction protein 1)
- Grk1 (G protein-coupled receptor kinase 1)
- Mir106b (microRNA 106b)
- Asic2 (acid sensing ion channel subunit 2)
- Rb1cc1 (RB1-inducible coiled-coil 1)
- Prop1 (PROP paired-like homeobox 1)
- Aipl1 (AIP like 1 HSP90 co-chaperone)
- Gli3 (GLI family zinc finger 3)
- Il2rb (interleukin 2 receptor subunit beta)
- Kifap3 (kinesin-associated protein 3)
- Stk40 (serine/threonine kinase 40)
- Chst11 (carbohydrate sulfotransferase 11)
- Cdc73 (cell division cycle 73)
- Hells (helicase, lymphoid specific)
- Pcnt (pericentrin)
- Bag6 (BAG cochaperone 6)
- Hsp90ab1 (heat shock protein 90 alpha family class B member 1)
- Lims1 (LIM zinc finger domain containing 1)
- Eif2ak2 (eukaryotic translation initiation factor 2-alpha kinase 2)
- Atoh1 (atonal bHLH transcription factor 1)
- Stat5a (signal transducer and activator of transcription 5A)
- Bcl6 (BCL6, transcription repressor)
- Actc1 (actin, alpha, cardiac muscle 1)
- Higd2a (HIG1 hypoxia inducible domain family, member 2A)
- Dad1 (defender against cell death 1)
- Kdm2a (lysine demethylase 2A)
- Wnt7a (Wnt family member 7A)
- Nkx3-2 (NK3 homeobox 2)
- Mir18a (microRNA 18a)
- Blvra (biliverdin reductase A)
- Mpl (MPL proto-oncogene, thrombopoietin receptor)
- Ybx3 (Y box binding protein 3)
- Mir92a1 (microRNA 92a-1)
- Jun (Jun proto-oncogene, AP-1 transcription factor subunit)
- Mir20a (microRNA 20a)
- Mir19b2 (microRNA 19b-2)
- Smarca4 (SWI/SNF related BAF chromatin remodeling complex subunit ATPase 4)
- Sycp2 (synaptonemal complex protein 2)
- Akr1b1 (aldo-keto reductase family 1 member B1)
- Ddb1 (damage-specific DNA binding protein 1)
- Fgf8 (fibroblast growth factor 8)
- Apbb2 (amyloid beta precursor protein binding family B member 2)
- Slc40a1 (solute carrier family 40 member 1)
- Mir363 (microRNA 363)
- Stil (STIL, centriolar assembly protein)
- Insl6 (insulin-like 6)
- Ago4 (argonaute RISC component 4)
- Mir17 (microRNA 17)
- Apc (APC regulator of WNT signaling pathway)
- Mael (maelstrom spermatogenic transposon silencer)
- Tgfbr1 (transforming growth factor, beta receptor 1)
- Mir106a (microRNA 106a)
- Nr2e1 (nuclear receptor subfamily 2, group E, member 1)
- Camk1d (calcium/calmodulin-dependent protein kinase ID)
- Ints1 (integrator complex subunit 1)
- Sin3a (SIN3 transcription regulator family member A)
- Adamts20 (ADAM metallopeptidase with thrombospondin type 1 motif, 20)
- Gsk3b (glycogen synthase kinase 3 beta)
- Hand2 (heart and neural crest derivatives expressed 2)
- Adar (adenosine deaminase, RNA-specific)
- Cdkn1b (cyclin-dependent kinase inhibitor 1B)
- Aamdc (adipogenesis associated, Mth938 domain containing)
- Mir25 (microRNA 25)
- Aurka (aurora kinase A)
- Ptgfr (prostaglandin F receptor)
- Rps6 (ribosomal protein S6)
- Tex11 (testis expressed 11)
- Alms1 (ALMS1, centrosome and basal body associated protein)
- Tmf1 (TATA element modulatory factor 1)
- Mir20b (microRNA 20b)
- Cln8 (CLN8, transmembrane ER and ERGIC protein)
- Mir93 (microRNA 93)
- Palb2 (partner and localizer of BRCA2)
- Fkbp8 (FKBP prolyl isomerase 8)
- Lims2 (LIM zinc finger domain containing 2)
- Msx1 (msh homeobox 1)
- Fgf4 (fibroblast growth factor 4)
- Ube2b (ubiquitin-conjugating enzyme E2B)
- Ada (adenosine deaminase)
- Mir293 (microRNA 293)
- Bfar (bifunctional apoptosis regulator)
- Nkx2-5 (NK2 homeobox 5)
- Btc (betacellulin)
- Nr4a3 (nuclear receptor subfamily 4, group A, member 3)
- Pdcd1 (programmed cell death 1)
- Ctnna1 (catenin alpha 1)
- Mitf (melanocyte inducing transcription factor)
- Nkx2-6 (NK2 homeobox 6)
- Snai2 (snail family transcriptional repressor 2)
- Abcc9 (ATP binding cassette subfamily C member 9)
- Ccn1 (cellular communication network factor 1)
- Rnf7 (ring finger protein 7)
- Hnf1b (HNF1 homeobox B)
- Daxx (death-domain associated protein)
- Ier3ip1 (immediate early response 3 interacting protein 1)
- Il3 (interleukin 3)
- Gcm2 (glial cells missing transcription factor 2)
- Eif2ak3 (eukaryotic translation initiation factor 2 alpha kinase 3)
- Mir19b1 (microRNA 19b-1)
- Bcl11b (BCL11 transcription factor B)
- Bdnf (brain-derived neurotrophic factor)
- Plac8 (placenta associated 8)
- Kitlg (KIT ligand)
- Gli2 (GLI family zinc finger 2)
- Mir92a2 (microRNA 92a-2)

Genes annotated directly: involved in, IEA (39):
- Pramef12 (PRAME family member 12)
- Pramel36 (PRAME like 36)
- Ddias (DNA damage-induced apoptosis suppressor)
- Pramel38l2 (PRAME like 38 like 2)
- Faiml
- Pramef27 (PRAME family member 27)
- Pramef20 (PRAME family member 20)
- Pramel38l1 (PRAME like 38 like 1)
- Tnfrsf18 (TNF receptor superfamily member 18)
- Faim
- Naip5 (NLR family, apoptosis inhibitory protein 5)
- Mdm4 (MDM4 regulator of p53)
- Pramef17 (PRAME family member 17)
- LOC134481897 (PRAME family member 8-like)
- Ier3 (immediate early response 3)
- Pramel53l1 (PRAMEL 53 like 1)
- Pramef25 (PRAME family member 25)
- Oog3l1 (oogenesin 3 like 1)
- Pramel53 (PRAME like 53)
- Pramel36l1 (PRAME like 36 like 1)
- Pramef8l1 (PRAME family member 8 like 1)
- LOC100909936 (putative PRAME family member 24-like)
- Oog3 (oogenesin 3)
- Pramef8l2 (PRAME family member 8 like 2)
- Pramef8l3 (PRAME family member 8 like 3)
- Pramel38 (PRAME like 38)
- Pramef20l1 (PRAME family member 20 like 1)
- Serpinb2 (serpin family B member 2)
- Pramef5 (PRAME family member 5)
- LOC120103107 (PRAME family member 12-like)
- Oog1 (oogenesin 1)
- Hdac1l (histone deacetylase 1-like)
- Pramef8 (PRAME family member 8)
- LOC120096511 (PRAME family member 8-like)
- Pramel6 (preferentially expressed antigen in melanoma-like 6)
- Pramel7 (preferentially expressed antigen in melanoma-like 7)
- LOC134481896 (PRAME family member 20-like)
- LOC120096510 (oogenesin-1-like)
- Pdpk1 (3-phosphoinositide dependent protein kinase-1)

Genes annotated directly: involved in, ISO (102):
- Fxn (frataxin)
- Taf9b (TATA-box binding protein associated factor 9b)
- Fank1 (fibronectin type III and ankyrin repeat domains 1)
- Dkk1 (dickkopf WNT signaling pathway inhibitor 1)
- Egr3 (early growth response 3)
- Mir19a (microRNA 19a)
- Dnajc3 (DnaJ heat shock protein family (Hsp40) member C3)
- Hmgn5b (high mobility group nucleosome binding domain 5B)
- Wnt1 (Wnt family member 1)
- Dapk1 (death associated protein kinase 1)
- Tcf7 (transcription factor 7)
- Bmpr1b (bone morphogenetic protein receptor type 1B)
- Pramex1 (PRAME like, X-linked 1)
- Prdx5 (peroxiredoxin 5)
- Ang (angiogenin)
- Dsg2 (desmoglein 2)
- Prok2 (prokineticin 2)
- Taf9 (TATA-box binding protein associated factor 9)
- Mre11 (MRE11 double strand break repair nuclease)
- Ddx3x (DEAD-box helicase 3, X-linked)
- Il6 (interleukin 6)
- Lef1 (lymphoid enhancer binding factor 1)
- Vtcn1 (V-set domain containing T cell activation inhibitor 1)
- Gata6 (GATA binding protein 6)
- Ptgs2 (prostaglandin-endoperoxide synthase 2)
- Hypk (Huntingtin interacting protein K)
- Cd40lg (CD40 ligand)
- Vdac1 (voltage-dependent anion channel 1)
- Comp (cartilage oligomeric matrix protein)
- Usp40 (ubiquitin specific peptidase 40)
- Naa38 (N(alpha)-acetyltransferase 38, NatC auxiliary subunit)
- Pax2 (paired box 2)
- Vegfb (vascular endothelial growth factor B)
- Golph3 (golgi phosphoprotein 3)
- Myo18a (myosin XVIIIa)
- Csf1r (colony stimulating factor 1 receptor)
- Smg9 (SMG9 nonsense mediated mRNA decay factor)
- Serpinb9 (serpin family B member 9)
- Ptger2 (prostaglandin E receptor 2)
- Armc10 (armadillo repeat containing 10)
- Cd44 (CD44 molecule)
- Nat8b (N-acetyltransferase 8B)
- Flt4 (Fms related receptor tyrosine kinase 4)
- Arl6ip1 (ARL6 interacting reticulophagy regulator 1)
- Spry2 (sprouty RTK signaling antagonist 2)
- Mgmt (O-6-methylguanine-DNA methyltransferase)
- Ifit3 (interferon-induced protein with tetratricopeptide repeats 3)
- Tmem14a (transmembrane protein 14A)
- Scx (scleraxis bHLH transcription factor)
- Prmt1 (protein arginine methyltransferase 1)
- Ckmt1 (creatine kinase, mitochondrial 1)
- Nckap1l (NCK associated protein 1 like)
- Asns (asparagine synthetase (glutamine-hydrolyzing))
- Shc1 (SHC adaptor protein 1)
- Proc (protein C, inactivator of coagulation factors Va and VIIIa)
- Fmn2 (formin 2)
- Krt18 (keratin 18)
- Hmgn5 (high mobility group nucleosome binding domain 5)
- Sirt1 (sirtuin 1)
- Ercc5 (ERCC excision repair 5, endonuclease)
- Ctnnb1 (catenin beta 1)
- Braf (B-Raf proto-oncogene, serine/threonine kinase)
- Map4k4 (mitogen-activated protein kinase kinase kinase kinase 4)
- Mapk8ip3 (mitogen-activated protein kinase 8 interacting protein 3)
- Dnaja3 (DnaJ heat shock protein family (Hsp40) member A3)
- Prkdc (protein kinase, DNA-activated, catalytic subunit)
- Mif (macrophage migration inhibitory factor)
- Trem2 (triggering receptor expressed on myeloid cells 2)
- Prdx3 (peroxiredoxin 3)
- Araf (A-Raf proto-oncogene, serine/threonine kinase)
- Abraxas2 (abraxas 2, BRISC complex subunit)
- Mir200b (microRNA 200b)
- Hyou1 (hypoxia up-regulated 1)
- Mmp9 (matrix metallopeptidase 9)
- Raf1 (Raf-1 proto-oncogene, serine/threonine kinase)
- Rps6kb1 (ribosomal protein S6 kinase B1)
- Opa1 (OPA1, mitochondrial dynamin like GTPase)
- Cited2 (Cbp/p300 interacting transactivator with ED-rich tail 2)
- Rnf144b (ring finger protein 144B)
- Hipk3 (homeodomain interacting protein kinase 3)
- Foxo1 (forkhead box O1)
- Cripto (cripto, EGF-CFC family member)
- Grem1 (gremlin 1, DAN family BMP antagonist)
- Six4 (SIX homeobox 4)
- Hspa5 (heat shock protein family A (Hsp70) member 5)
- Tmbim4 (transmembrane BAX inhibitor motif containing 4)
- Sfrp1 (secreted frizzled-related protein 1)
- Ccnd2 (cyclin D2)
- Tslp (thymic stromal lymphopoietin)
- Nuggc (nuclear GTPase, germinal center associated)
- Cx3cl1 (C-X3-C motif chemokine ligand 1)
- Clec5a (C-type lectin domain containing 5A)
- Gcg (glucagon)
- Aven (apoptosis and caspase activation inhibitor)
- Src (SRC proto-oncogene, non-receptor tyrosine kinase)
- Mir222 (microRNA 222)
- Hck (HCK proto-oncogene, Src family tyrosine kinase)
- Rps6ka3 (ribosomal protein S6 kinase A3)
- Wnt5a (Wnt family member 5A)
- Mir221 (microRNA 221)
- Myc (MYC proto-oncogene, bHLH transcription factor)
- Nr1h4 (nuclear receptor subfamily 1, group H, member 4)

Genes annotated directly: involved in, IEA; ISO (56):
Gmeb1 Tmbim6 Flna Wnk3 Card14 Siah2 Cdk1 Tmigd1 Cd38 Thbs1 Wfs1 Son Arf4 Ltk Snca Lamtor5 Snd1 Hip1r Cd27 Epo Mydgf Angpt4 Kif14 Mical1 Cln3
Atad3a Hax1 Ascl1 Bcl2l12 Six1 Ripk1 Gata4 Dhrs2 Avp Pak2 Angptl4 Caap1 Itch Mt3 Smad5 Smad6 Cops5 Tfrc Dab2 Mtdh Naip6 Opn3 Phip Hdac2 Pkhd1
Bnip3l Hdac1 Prlr Pidd1 Hsp90b1 Sox10

Genes annotated directly: involved in, IBA; IEA; ISO (6):
- Arel1 (apoptosis resistant E3 ubiquitin protein ligase 1)
- Arhgap10 (Rho GTPase activating protein 10)
- Birc7 (baculoviral IAP repeat-containing 7)
- Mien1 (migration and invasion enhancer 1)
- Sh3rf1 (SH3 domain containing ring finger 1)
- Triap1 (TP53 regulated inhibitor of apoptosis 1)

Genes annotated directly: acts upstream of or within, ISO | involved in, IEA (11):
Agap2, Ciapin1, Htt, Lhx3, Lhx4, Mapk7, Rara, Rarb, Rarg, Smo, Tek

Genes annotated directly: involved in, IBA (12):
- Akt3 (AKT serine/threonine kinase 3)
- Bax (BCL2 associated X, apoptosis regulator)
- Bok (BCL2 family apoptosis regulator BOK)
- ENSRNOG00000066670
- Erbb3 (erb-b2 receptor tyrosine kinase 3)
- Higd1al1 (HIG1 hypoxia inducible domain family, member 1A like 1)
- Hspb2 (heat shock protein family B (small) member 2)
- Hspb6 (heat shock protein family B (small) member 6)
- Ptmal3 (prothymosin alpha like 3)
- Ptms (parathymosin)
- Sh3rf3 (SH3 domain containing ring finger 3)
- Ube2z (ubiquitin-conjugating enzyme E2Z)

Genes annotated directly: involved in, ISS; IBA; ISO (6):
- Dstyk (dual serine/threonine and tyrosine protein kinase)
- Wt1 (WT1 transcription factor)
- Naa35 (N(alpha)-acetyltransferase 35, NatC auxiliary subunit)
- Bcl2l10 (Bcl2-like 10)
- Tfap2a (transcription factor AP-2 alpha)
- Capn3 (calpain 3)

GO term: negative regulation of apoptotic process
Any process that stops, prevents, or reduces the frequency, rate or extent of cell death by apoptotic process.
Identifier: GO:0043066
Synonyms: anti-apoptosis; down regulation of apoptosis; down-regulation of apoptosis; downregulation of apoptosis
Parent terms: is a regulation of apoptotic process; is a negative regulation of programmed cell death
Regulates: negatively regulates apoptotic process
Child terms with annotated genes: negative regulation of muscle cell apoptotic process (97); negative regulation of myeloid cell apoptotic process (20); negative regulation of glial cell apoptotic process (12); negative regulation of neuron apoptotic process (230); negative regulation of apoptotic process in bone marrow cell (6); negative regulation of execution phase of apoptosis (9); negative regulation of compound eye retinal cell apoptotic process (1); negative regulation of epithelial cell apoptotic process (30); negative regulation of myofibroblast cell apoptotic process (1); negative regulation of apoptotic process involved in development (6); negative regulation of leukocyte apoptotic process (67); negative regulation of fibroblast apoptotic process (11); negative regulation of endothelial cell apoptotic process (37); negative regulation of anoikis (14); negative regulation of mesenchymal cell apoptotic process (12); negative regulation of apoptotic signaling pathway (272)
